Organism: Homo sapiens
Source: GenCC gene-disease validity submissions

Genes (1):
- GNAQ (G protein subunit alpha q): strong (autosomal dominant, Ambry Genetics); strong (autosomal dominant, Labcorp Genetics (formerly Invitae)) PMID:23656586 PMID:26944241; strong (autosomal dominant, G2P) PMID:23656586

Disease: Sturge-Weber syndrome
Identifier: MONDO:0008501
